Relations of Homo sapiens LINC00265 in curated interaction databases, through Pathway Commons

LINC00265 interacts with HGS (BioGRID) [PMID 19019082].